Organism: Homo sapiens
Source: miEAA, NPInter precursor

microRNAs (6):
hsa-mir-122, hsa-mir-150, hsa-mir-191, hsa-mir-196a-2, hsa-mir-24-1, hsa-mir-6766

microRNA set: DHRS4-AS1
